# pheromone response MAPK cascade

Organism: Aspergillus nidulans FGSC A4
Source: Gene Ontology annotations
Aspect: biological process
Evidence codes: IBA biological aspect of ancestor; IEA electronic annotation; ISA sequence alignment; ISO sequence orthology

A MAPK cascade containing at least the Fus3 MAP kinase. It starts with the activation of Ste20, a MAP4K, which activates Ste11, a MAP3K, which in turn activate Ste7, a MAP2K, which activates Fus3. The kinases in each tier phosphorylate and activate the kinases in the downstream tier. This MAPK cascade is triggered by a pheromone activating its G protein-coupled receptor, and results in cellular responses that lead to conjugation with cellular fusion.

Genes annotated directly (5):
- ANIA_02269 (protein steC): involved in, IEA
- get3: involved in, IEA
- mpkB (mitogen-activated serine/threonine-protein kinase mpkB): involved in, IBA
- ppgA (mating alpha-pheromone PpgA): acts upstream of or within, ISA PMID:12949156
- preA (protein preA): acts upstream of or within, ISO PMID:12949156

Identifier: GO:0071507
Synonyms: conjugation with cellular fusion, MAPKKK cascade; MAPK cascade involved in conjugation with cellular fusion; MAPKKK cascade involved in conjugation with cellular fusion
Parent terms: is a MAPK cascade; part of conjugation with cellular fusion
